# PID_ERBB1_RECEPTOR_PROXIMAL_PATHWAY

Organism: Rattus norvegicus
Source: MSigDB C2, Enrichment Map gene sets
Note: members projected from human orthologs

Genes (33):
- Egf (epidermal growth factor)
- Egfr (epidermal growth factor receptor)
- Gab1 (GRB2-associated binding protein 1)
- Gnai1 (G protein subunit alpha i1)
- Gnai3 (G protein subunit alpha i3)
- Grb2 (growth factor receptor bound protein 2)
- Gsn (gelsolin)
- Hras (HRas proto-oncogene, GTPase)
- Kras (KRAS proto-oncogene, GTPase)
- Mapk1 (mitogen activated protein kinase 1)
- Mapk3 (mitogen activated protein kinase 3)
- Nck1 (NCK adaptor protein 1)
- Nck2 (NCK adaptor protein 2)
- Nras (NRAS proto-oncogene, GTPase)
- Pak1 (p21 (RAC1) activated kinase 1)
- Pik3cb (phosphatidylinositol-4,5-bisphosphate 3-kinase, catalytic subunit beta)
- Pik3cd (phosphatidylinositol-4,5-bisphosphate 3-kinase, catalytic subunit delta)
- Pik3r1 (phosphoinositide-3-kinase regulatory subunit 1)
- Pik3r2 (phosphoinositide-3-kinase regulatory subunit 2)
- Pik3r3 (phosphoinositide-3-kinase regulatory subunit 3)
- Pip5k1c (phosphatidylinositol-4-phosphate 5-kinase type 1 gamma)
- Plcg1 (phospholipase C, gamma 1)
- Ptk2 (protein tyrosine kinase 2)
- Ptpn1 (protein tyrosine phosphatase, non-receptor type 1)
- Ptpn11 (protein tyrosine phosphatase, non-receptor type 11)
- Ptpn6 (protein tyrosine phosphatase, non-receptor type 6)
- Rasa1 (RAS p21 protein activator 1)
- Shc1 (SHC adaptor protein 1)
- Sos1 (SOS Ras/Rac guanine nucleotide exchange factor 1)
- Src (SRC proto-oncogene, non-receptor tyrosine kinase)
- Stat1 (signal transducer and activator of transcription 1)
- Stat3 (signal transducer and activator of transcription 3)
- Tln1 (talin 1)
